# negative regulation of hypoxia-induced intrinsic apoptotic signaling pathway

Organism: Canis lupus familiaris
Source: Gene Ontology annotations
Aspect: biological process
Evidence codes: IBA biological aspect of ancestor; IEA electronic annotation

Any process that stops, prevents or reduces the frequency, rate or extent of hypoxia-induced intrinsic apoptotic signaling pathway.

Genes annotated directly (2):
- PINK1 (PTEN induced kinase 1): involved in, IEA
- HYOU1 (hypoxia up-regulated 1): involved in, IBA; IEA

Identifier: GO:1903298
Synonyms: down regulation of intrinsic apoptotic signaling pathway in response to hypoxia; down-regulation of intrinsic apoptotic signaling pathway in response to hypoxia; downregulation of intrinsic apoptotic signaling pathway in response to hypoxia; negative regulation of hypoxic stress-induced intrinsic apoptotic signaling pathway; negative regulation of intrinsic apoptotic signaling pathway in response to hypoxia
Parent terms: is a negative regulation of cellular response to hypoxia; is a regulation of hypoxia-induced intrinsic apoptotic signaling pathway; is a negative regulation of intrinsic apoptotic signaling pathway
Regulates: negatively regulates intrinsic apoptotic signaling pathway in response to hypoxia
